Organism: Candidozyma auris
Source: Gene Ontology annotations
Aspect: molecular function
Evidence codes: IEA electronic annotation

Genes annotated directly (1):
- CJI97_002826: enables, IEA

GO term: phosphoribosylglycinamide formyltransferase activity
Catalysis of the reaction: 10-formyltetrahydrofolate + N1-(5-phospho-D-ribosyl)glycinamide = tetrahydrofolate + N2-formyl-N1-(5-phospho-D-ribosyl)glycinamide.
Identifier: GO:0004644
Parent terms: is a hydroxymethyl-, formyl- and related transferase activity
